Organism: Danio rerio
Source: Gene Ontology annotations
Aspect: biological process
Evidence codes: IMP mutant phenotype

Genes annotated directly (2):
- hsf4 (heat shock transcription factor 4): acts upstream of or within, IMP PMID:28981088
- vps45 (vacuolar protein sorting 45 homolog): acts upstream of or within, IMP PMID:30322969

GO term: regulation of lens fiber cell differentiation
Any process that modulates the frequency, rate or extent of lens fiber cell differentiation.
Identifier: GO:1902746
Synonyms: regulation of lens fibre cell differentiation
Parent terms: is a regulation of epithelial cell differentiation
Regulates: regulates lens fiber cell differentiation
